microRNA set: TFIIB-class transcription factor binding
Species: Mus musculus
Database: miEAA, miRPathDB GO Molecular function mature

microRNAs (1):
mmu-miR-210-3p
